Gene list: PMC5596332-mmc3.xlsx-A IE-Up-Unnamed 0
Species: Homo sapiens
Database: Enrichr library Rummagene signatures
Study: PMC5596332
Set type: gene sets mined from supplementary tables of open-access papers
Resource: https://rummagene.com/

Labelled up (71):
- HRAS (HRas proto-oncogene, GTPase)
- DACH1 (dachshund family transcription factor 1)
- YAP1 (Yes1 associated transcriptional regulator)
- CXCL12 (C-X-C motif chemokine ligand 12)
- EGFR (epidermal growth factor receptor)
- FOXO1 (forkhead box O1)
- EGR2 (early growth response 2)
- HGF (hepatocyte growth factor)
- CSF1 (colony stimulating factor 1)
- ERBB2 (erb-b2 receptor tyrosine kinase 2)
- JUN (Jun proto-oncogene, AP-1 transcription factor subunit)
- ELK1 (ETS transcription factor ELK1)
- RHOA (ras homolog family member A)
- TGFB1 (transforming growth factor beta 1)
- IL3 (interleukin 3)
- TGFB3 (transforming growth factor beta 3)
- FGF2 (fibroblast growth factor 2)
- IPMK (inositol polyphosphate multikinase)
- STAT3 (signal transducer and activator of transcription 3)
- HIF1A (hypoxia inducible factor 1 subunit alpha)
- IFNG (interferon gamma)
- F7 (coagulation factor VII)
- PRKCE (protein kinase C epsilon)
- TLR3 (toll like receptor 3)
- MET (MET proto-oncogene, receptor tyrosine kinase)
- HMGA1 (high mobility group AT-hook 1)
- APP (amyloid beta precursor protein)
- TP63 (tumor protein p63)
- VEGFA (vascular endothelial growth factor A)
- IGF1 (insulin like growth factor 1)
- GAST (gastrin)
- F2 (coagulation factor II, thrombin)
- SMAD4 (SMAD family member 4)
- INS (insulin)
- EPO (erythropoietin)
- ESR2 (estrogen receptor 2)
- F2R (coagulation factor II thrombin receptor)
- NGF (nerve growth factor)
- MEMO1 (mediator of cell motility 1)
- SMAD3 (SMAD family member 3)
- FGF1 (fibroblast growth factor 1)
- TP53 (tumor protein p53)
- IL1B (interleukin 1 beta)
- LEP (leptin)
- EDN1 (endothelin 1)
- APOE (apolipoprotein E)
- TNF (tumor necrosis factor)
- CHRM1 (cholinergic receptor muscarinic 1)
- MAP3K1 (mitogen-activated protein kinase kinase kinase 1)
- PRL (prolactin)
- IL6 (interleukin 6)
- OSM (oncostatin M)
- RELA (RELA proto-oncogene, NF-kB subunit)
- MAP2K1 (mitogen-activated protein kinase kinase 1)
- AREG (amphiregulin)
- BDNF (brain derived neurotrophic factor)
- IL1A (interleukin 1 alpha)
- EGF (epidermal growth factor)
- CREB1 (cAMP responsive element binding protein 1)
- MYD88 (MYD88 innate immune signal transduction adaptor)
- PTK2 (protein tyrosine kinase 2)
- WNT3A (Wnt family member 3A)
- NRG1 (neuregulin 1)
- REL (REL proto-oncogene, NF-kB subunit)
- MAPK1 (mitogen-activated protein kinase 1)
- CREM (cAMP responsive element modulator)
- AGT (angiotensinogen)
- PTH (parathyroid hormone)
- TNFSF11 (TNF superfamily member 11)
- IL17A (interleukin 17A)
- MAPK8 (mitogen-activated protein kinase 8)
